Organism: Homo sapiens
Source: ChIP-Atlas target genes
Method: ChIP-seq peaks within 1 kb of the transcription start site, averaged over public experiments; at most 1,000 genes are listed

Genes ranked by mean peak score (1000):
TXNIP, SP3, CDIN1, WIPF2, MST1L, NSUN3, DHFR2, MGST2, AP1G2, TOB1, C11orf52, AKAP1, WDR55, TRIP4, CUEDC1, NSFL1C, GALNT7, USP3, LRP10, RAB1A, GABPB2, ARHGAP12, LCN2, LPP, MIEN1,
MON1B, FFAR4, SLX4IP, ADPRHL1, BCL2L2-PABPN1, BCL2L2, DELE1, ZFAND3, VTCN1, VCPIP1, C8orf44-SGK3, CSTF1, AURKA, USP8, RASGRF1, TPD52L2, SCP2, IDH3A, ATP2B4, CYBC1, NOL11, ITGAV, CMC2, ZDHHC5, TAX1BP3,
EMC6, FRK, USP54, IMPA1, SAMD12, ABCF1, WDHD1, SOCS4, COX5B, CFAP418, INO80C, ARHGAP32, BEGAIN, SLC52A3, SCYL3, FAAP24, CEP89, COL21A1, WBP1L, NAT1, ZMAT2, CHCHD5, SNUPN, CTDSPL2, ZNF180,
TMEM186, PMM2, C5orf34, ZMYND12, PPCS, CCDC30, PIGBOS1, PIGB, USP36, PGM2, AXDND1, MTFR2, ZNF2, ESRRA, UGGT1, TOGARAM1, KLHL28, ICE2, LRG1, RPL31, PPP1R11, RASA2, HARS2, HARS1, TMEM44,
CDK6, NCBP2AS2, NCBP2, TMBIM4, GPATCH8, SYNRG, CHFR, TLR6, LEMD2, UBB, POLR2M, TIAL1, ZNF169, UBR7, GON7, YWHAB, CLIC1, SEC24C, PLD1, SRSF7, FYRD1, CTNNBL1, PGM2L1, TNFAIP2, CASP4,
ZNF460, UBAP2L, LTAP1, CCDC198, TSC22D4, RUNDC1, PTGES3L-AARSD1, PTGES3L, KTI12, VPS41, MEIS1, E2F3, SLBP, RPS27, AATF, ARB2A, TTC14, MMP15, PIGC, RBM34, SFT2D3, PTPRE, RNPEP, TTLL3, FZD1,
NAGLU, C6orf89, KIF18B, TINF2, DPP3, CUTA, ELF2, SMIM15, SBNO2, UTP25, ZRANB2, INCENP, C4orf33, ZCCHC10, UBXN4, RPS19, DHX8, ZNF468, SNRPB2, UFC1, PPP4R3B, FERMT1, STRADA, ATP6V0D1, RPL34,
RAPGEF6, NMT1, DCAKD, CYBA, PLS1, H4C12, ALPK1, PNPO, RPL23, CLSTN1, APOD, GTSE1, RNPC3, UBN2, RPL27, PSMB10, ETV4, NDUFV2, RABEP2, SLC66A3, RFT1, TRUB1, B3GAT3, STRN, RAD50,
TMEM106A, FMN1, CHMP4A, SLPI, RNF43, PTGR2, CASP8, F11R, MRPL52, SEPTIN9, DR1, ABCB8, TMED7-TICAM2, TMED7, TRIM38, SRSF5, PPP1R21, ZNF408, ARHGAP1, METTL13, PC, RBM12, CPNE1, MIA3, OTUD6B,
NCEH1, GRN, HLA-DMA, FASTKD1, ID3, SACK1A, SMIM31, TOR1AIP1, KMO, UQCRC2, BECN1, IFFO2, MTRNR2L8, COTL1, TRMT2B, SLC38A10, RABGAP1L, DHX15, SHTN1, DYNLRB2, DCLRE1C, ZNF518A, SEC31A, KCTD5, TRAPPC6A,
BLOC1S3, PRORP, PPP2R3C, BIRC3, NIFK, METTL2A, PLAG1, CHCHD7, CARD6, SNORC, MKRN1, TNPO3, TAF12, STAT6, ZNF701, RHBDD2, PTPN6, DUSP28, ANKMY1, PPIL2, ZNF528, IFNAR1, YWHAZ, MED18, GRAMD1C,
ZNF687, CHD8, SP100, PIGO, CFLAR, IFT70B, SCOC, ATG9A, ANKZF1, ZFP62, CLN3, ANKRD40CL, TPRKB, SKAP2, ARPC3, RASGRP3, SLFN5, PHKG2, SLC35B3, NME9, RPL22L1, ITGB3BP, EFCAB7, CYB561D1, ESR2,
MROH6, PDGFD, LY6G5C, SPINK1, FBXW7, CCDC174, PYROXD2, FMO4, STK4, VPS33B, VPS26C, ZNF512, NPC1, FAM76B, CEP57, ACTL10, SLC10A7, LYZ, CSNK1G3, GALM, C1orf74, G6PC3, SLC16A3, ANXA11, SDHD,
METTL18, FIRRM, NFKB1, HNRNPF, H2BC11, H2AC11, RAB4B, HSPA8, ELMOD2, LHPP, VAMP8, ZNF766, EIF3D, IDH3B, KDM3B, GRB7, NEK11, DYNC1I2, ASTE1, NT5C2, DAZAP2, UBR2, MTERF1, SKIC2, NELFE,
STING1, CRCP, MAD2L1BP, SP140L, GLUD1, MINDY3, SPAST, OAS3, LARP4B, IFIT3, MAP3K9, FMO5, ZNF708, WDR43, ENKUR, ADGRF4, RPS6, CNPY3, NOA1, ZBTB47, MAVS, TBPL1, ZNF816-ZNF321P, ZNF816, RBIS,
CWC25, DEF6, TM2D1, RAB5C, RNF7, HPS3, EPC1, UBR1, POLR2B, ZNF419, UBE2L3, NEDD4, CDC25B, TAOK3, MRPL24, CHURC1-FNTB, CHURC1, GALK2, HIGD2B, BBS4, NIPA2, ARL15, RBBP5, EPS8L3, MAFG,
TEN1, ACOX1, MRPS18B, SH3BP2, GPATCH4, TOPBP1, TF, HIBCH, OPA3, OSGIN2, G2E3, LEKR1, PPIP5K2, GIN1, ANKRD1, OSMR, SDCBP, FBXO38, RPP38, RXFP4, SUGP1, MAU2, CBFA2T2, USP43, SKP2,
LMBRD2, RBM45, OTUB1, SP110, ITPA, LRRC31, ORC2, GNPAT, FSAF1, CLINT1, YPEL2, CEP120, SRP54, CNOT6L, LSM2, RAPGEF3, USF1, SMG8, TMEM179B, DMTF1, ZNF600, SETD4, ARHGEF10L, ZNF226, TDP1,
KIF3B, EFCAB11, TSSK6, SAP30L, NDUFA13, ORC4, MBD5, DAXX, DNAH7, MUC20, SEC16B, ZNF284, TAF1B, RHBDL2, RPL36AL, MGAT2, GPR146, NTAQ1, GSDMB, SLTM, MTRNR2L2, STX19, PRR13, CBLL1, RIMOC1,
HPF1, B3GALT4, PARN, SLC25A32, DCAF13, SREK1, ALDOA, TMEM184C, CORO2B, RIT1, RPS27L, DPAGT1, PGBD4, EMC7, CCR7, FAM20B, MRE11, ANKRD49, ANXA4, AGGF1, SF3B2, PIGU, OSBPL7, PDSS1, HEATR1,
H4C11, RAB43, PCM1, RTN4, TP53RK, RRN3, TMEM59, NRL, FIBP, PAAF1, COA4, MAN1A2, SUPT6H, SDF2, PDZK1IP1, EIF1AD, BANF1, ZNF28, PPP1R14B, NFKBIE, TRMT61B, ZNF668, ZNF646, SMIM22, CLTA,
ACTR6, MADD, HNF4G, DCAF11, ERBIN, DBI, C2orf76, TAGLN2, SPIN4, NPAS4, CKLF-CMTM1, CKLF, RINL, PKMYT1, CREBRF, LRFN4, BRCA1, LYN, NSUN4, CDK1, PNP, RPF1, SETD3, CCNK, SLC39A11,
RPS14, ZNF845, FNDC3A, SPPL2A, SKIL, EIF2AK4, CDC5L, SQSTM1, PUS7L, IRAK4, TRIM35, PTK2B, FAM111A, ARIH1, WDR11, C10orf143, RPS3, STK35, TRIM8, ARRDC2, CPEB3, RAB26, LYPLA2, PRKCSH, ODAD3,
VAMP5, SCNM1, LYSMD1, TMEM123, RBL2, CIAO2A, TSTD3P, CYP20A1, STEAP4, AAK1, SH2D3A, INTS4, BCAS1, TMEM128, RAB5IF, C4orf51, ELMO3, ATR, TLNRD1, PSMC5, FTSJ3, DEK, XRCC5, NFKB2, TLR1,
SDHAF2, CPSF7, ZNF787, PARP9, DTX3L, TMUB2, TMEM138, CYB561A3, MAN2C1, MTMR4, MOB4, UTP18, MBTD1, AP1M1, SMARCAL1, HELB, RPGR, TMEM182, SLC67A2, CSNK1G1, TCERG1, IRF9, PLEKHS1, TRPC4AP, PRKACB,
NSUN5, DORIP1, TMEM87B, NRBF2, ING3, SLC29A2, PLXDC1, TTC9C, HNRNPUL2, NPRL2, CYB561D2, TMEM248, LSM8, ADCY7, GCH1, GALE, TMEM126A, CHST15, ACSL5, TBX18, LPIN3, IKBKE, ATG2A, XRCC4, TMEM167A,
MARK2, BIRC2, TMCO4, DCAF7, SF3B1, CCNT1, CLASRP, PPP3R1, PKP2, SLC25A14, DBNL, SLC35A3, FPGS, PSMA4, DEPDC5, MDM4, IREB2, KICS2, MRPL28, GULP1, PROCR, ZNF529, PSMC1, GTF2A1, PEX12,
VTA1, NMBR, RPE, PSMF1, ZNF670, LIMK1, PTPN23, RNF6, VPS13B, STK36, RNF25, CSPP1, KRIT1, AP3S1, ANKIB1, ARAP1, PEX2, DNAJC14, ZNF622, SUPT16H, TRAPPC4, RPS25, HOMER1, ELL, ASCL5,
PDXDC1, RSRP1, BARX2, PKM, UNC45A, CDK5RAP3, NUP107, IQCH, AAGAB, RALGAPB, DDX23, NBR1, OSTC, SMNDC1, LMBR1L, CUL7, GGT1, COPS5, PRKAB1, C1D, MGAT4B, MORF4L2, ZBTB38, TRIP12, FBXO36,
TRAF6, RAG1, ZNF841, TMEM71, CFAP298-TCP10L, CFAP298, BMP4, GJC1, CIMIP5, PTK2, PPP2R5E, GTF2F2, EXOC1, POC5, HPS5, GTF2H1, TPX2, ANO6, SH3TC1, ALDH3B2, ZFYVE1, ATP6V1H, TEP1, MEIS2, XIAP,
UTP23, LOC100996750, KRTAP4-7, IFITM2, GOLPH3L, AGL, RNASEL, GSTO1, GARS1, KCNJ2, TAF2, TMEM144, GON4L, STIL, ZNF765-ZNF761, ZNF765, LENG9, EIF5A2, VPS25, PLCH1, GAPVD1, PPP4C, GRPEL2, SAYSD1, RSRC1,
TMEM101, IQSEC3, H4C6, TAF1D, BKGD, ZNF611, RGL1, ARPC5, GABARAP, ZNF160, GPR137, TRAF3IP2, SEC23A, PBRM1, GNL3, ZNF525, SYT11, JRKL, CCDC82, ZFP69, C15orf62, CDK17, SMARCD2, FAM32A, MAN2A1,
HDAC9, ZNF410, ATG16L1, POM121L2, VPS33A, ACTR3C, MKNK1, FBLIM1, C20orf96, CPSF1, FBXO46, STK11IP, ZNF608, FHOD3, LNX1, GTF2IRD2B, B2M, ATP2C1, EDEM2, SPRED2, QTRT2, CCDC191, NMRAL1, HMOX2, RMDN2,
RMC1, LAPTM5, ACACA, EPN3, CIAO3, SERPINB1, BMF, SHKBP1, TADA2A, SLC25A45, RACGAP1, C2CD2L, ACYP2, CTSS, MON2, CDC14B, CGGBP1, C3orf38, COX16, PICK1, GLRX2, DIABLO, SELL, ZNF416, LY75-CD302,
LY75, CLASP1, GTPBP4, LRRC59, ZNF652, CSNK1E, VWA5A, TELO2, CRB1, KLHDC4, MRPS18A, IPO8, OAS1, FBXW4, SEC23B, PICALM, DDOST, FOXB1, EIF3E, RNF220, CCNT2, MVB12A, LSG1, HNMT, DNAJA3,
SPG11, C11orf24, ANAPC15, MPG, ANKRD40, PPP1CC, ERV3-1-ZNF117, ERV3-1, SLC1A5, SCFD2, COPB2, KCNAB2, TMEM167B, XKR7, OPA1, COQ10B, MAGEH1, STYXL1, MIF, CREBZF, EIF2B5, PPP1R15B, SPR, ATP5MJ, BTG1,
TBC1D8B, ZNF721, PIGG, ERCC1, STK38, SFTA2, C2orf42, NEK9, ZFP64, PLPP2, DIP2C-AS1, DDX39B, TOR3A, LGALS9, CCNL1, ZNF383, NRP1, CCDC137, TMEM33, TPR, ODR4, GOLGB1, EXOC5, AP5M1, UBE2D3,
SMG7, GTF2A2, ZSWIM3, NELFCD, CRNKL1, CFAP61, ACOT8, EIF4A2, GNL3L, SASS6, RAB11A, FBXO34, CXXC5, ZGRF1, LARP7, UPF2, SHF, PTPRH, ACTR2, YIPF5, KCTD16, UBXN8, PTER, IKBKB, GMDS,
ASXL1, HSCB, CHEK2, DHDDS, SNRNP200, ZNF761, CDK7, NAA35, ITGB6, C14orf93, ZG16B, PPM1B, CPNE8, TCN1, HRH1, TRIM11, NOL7, FAM110A, PPFIBP2, PTBP3, FSIP1, IGF2BP3, SLC7A11, ST7L, CAPZA1,
AIP, RAMAC, NUDT5, CDC123, PPCDC, MYBBP1A, VMP1, PTRH2, EXOSC5, DIAPH1, BCKDHA, TAF7, IFI16, GPR87, NDRG1, SPATA12, MTPN, LUZP6, ZNF302, SHOC2, BBIP1, COASY, NOB1, TIMM17A, MIER1

Factor: ELF3 (E74 like ETS transcription factor 3)
